Gene list: Fatty acid oxidation WP91
Species: Saccharomyces cerevisiae
Database: YeastEnrichr library WikiPathways 2018
Set type: genes taking part in a curated pathway

Genes (10):
- POT1 (acetyl-CoA C-acyltransferase)
- POX1 (acyl-CoA oxidase)
- FOX2 (bifunctional hydroxyacyl-CoA dehydrogenase/enoyl-CoA hydratase FOX2)
- FAA3 (long-chain fatty acid-CoA ligase FAA3)
- FAA1 (long-chain fatty acid-CoA ligase FAA1)
- FAA4 (long-chain fatty acid-CoA ligase FAA4)
- FAT1 (long-chain fatty acid transporter FAT1)
- DCI1 (putative dodecenoyl-CoA isomerase DCI1)
- ECI1 (dodecenoyl-CoA isomerase)
- FAA2 (medium-chain fatty acid-CoA ligase FAA2)
